# future leg ectoderm

Organism: Mus musculus
Source: Alliance of Genome Resources curated wild-type expression
Aspect: anatomical structure

Genes expressed here (1):
- Nav2 (neuron navigator 2): (TS19, RNA in situ) PMID:15158073

Identifier: EMAPA:17254
Parent terms: part of hindlimb bud ectoderm; part of future leg
